prostaglandin E receptor activity
Drosophila melanogaster, Gene Ontology annotations

Combining with prostaglandin E (PGE(2)) to initiate a change in cell activity.

Identifier: GO:0004957
Synonyms: PGE(2) receptor activity
Parent terms: is a prostaglandin receptor activity
Aspect: molecular function
Evidence codes: IDA direct assay

Genes annotated directly (1):
- CG7497 (uncharacterized protein): enables, IDA (has input prostaglandin E2) PMID:40344083
